Disease: amelogenesis imperfecta type 1F
Species: Rattus norvegicus
Database: Alliance of Genome Resources disease annotations
Description: An amelogenesis imperfecta that has material basis in homozygous mutation in the ameloblastin gene (AMBN) on chromosome 4q13.
Identifier: DOID:0110065
Synonyms: AI1F; AMBN-RELATED CONDITION; amelogenesis imperfecta, hypoplastic type 1F; amelogenesis imperfecta, hypoplastic type IF; amelogenesis imperfecta type IF
Parent terms: is a autosomal recessive disease; is a amelogenesis imperfecta
Evidence codes: IEA electronic annotation

Associated genes (1):
- Ambn (ameloblastin): implicated via orthology, IEA based on AMBN (Hsa), Ambn (Mmu)
